Organism: Danio rerio
Source: Gene Ontology annotations
Aspect: cellular component
Evidence codes: IBA biological aspect of ancestor

Genes annotated directly (1):
- insig1 (insulin induced gene 1): part of, IBA

GO term: SREBP-SCAP-Insig complex
A protein complex formed by the association of sterol regulatory element binding protein (SREBP), SREBP-cleavage-activating protein (SCAP), and an Insig protein (Insig-1 or Insig-2) in the ER membrane.
Identifier: GO:0032937
Parent terms: is a membrane protein complex; is a endoplasmic reticulum protein-containing complex; part of endoplasmic reticulum membrane
